Organism: Homo sapiens
Source: miEAA, GO Annotations indirect mature

microRNAs (114):
- hsa-let-7b-5p
- hsa-let-7e-5p
- hsa-miR-10a-5p
- hsa-miR-10b-5p
- hsa-miR-1226-3p
- hsa-miR-124-3p
- hsa-miR-1246
- hsa-miR-1249-5p
- hsa-miR-125a-3p
- hsa-miR-1270
- hsa-miR-1281
- hsa-miR-1297
- hsa-miR-1304-3p
- hsa-miR-1307-3p
- hsa-miR-1322
- hsa-miR-133b
- hsa-miR-146a-5p
- hsa-miR-149-3p
- hsa-miR-149-5p
- hsa-miR-155-5p
- hsa-miR-15a-5p
- hsa-miR-16-5p
- hsa-miR-181a-5p
- hsa-miR-181b-5p
- hsa-miR-185-5p
- hsa-miR-186-5p
- hsa-miR-192-5p
- hsa-miR-193b-3p
- hsa-miR-198
- hsa-miR-20b-5p
- hsa-miR-21-5p
- hsa-miR-212-3p
- hsa-miR-214-3p
- hsa-miR-215-5p
- hsa-miR-219a-5p
- hsa-miR-24-3p
- hsa-miR-26a-5p
- hsa-miR-26b-5p
- hsa-miR-296-3p
- hsa-miR-296-5p
- hsa-miR-3160-3p
- hsa-miR-335-5p
- hsa-miR-34a-5p
- hsa-miR-3619-5p
- hsa-miR-3665
- hsa-miR-3689d
- hsa-miR-3692-5p
- hsa-miR-424-5p
- hsa-miR-4284
- hsa-miR-4306
- hsa-miR-4450
- hsa-miR-4465
- hsa-miR-4485-5p
- hsa-miR-4487
- hsa-miR-4510
- hsa-miR-4530
- hsa-miR-454-3p
- hsa-miR-4638-5p
- hsa-miR-4644
- hsa-miR-4667-5p
- hsa-miR-4683
- hsa-miR-4700-5p
- hsa-miR-4726-3p
- hsa-miR-4731-5p
- hsa-miR-4772-3p
- hsa-miR-4782-3p
- hsa-miR-483-3p
- hsa-miR-484
- hsa-miR-498-5p
- hsa-miR-503-5p
- hsa-miR-5186
- hsa-miR-5187-5p
- hsa-miR-5189-3p
- hsa-miR-5192
- hsa-miR-544a
- hsa-miR-548u
- hsa-miR-558
- hsa-miR-5589-5p
- hsa-miR-561-5p
- hsa-miR-573
- hsa-miR-6127
- hsa-miR-6129
- hsa-miR-6130
- hsa-miR-6133
- hsa-miR-6134
- hsa-miR-615-3p
- hsa-miR-620
- hsa-miR-634
- hsa-miR-6515-5p
- hsa-miR-6731-5p
- hsa-miR-6741-3p
- hsa-miR-6760-5p
- hsa-miR-6766-3p
- hsa-miR-6778-3p
- hsa-miR-6797-5p
- hsa-miR-6851-5p
- hsa-miR-6857-5p
- hsa-miR-6872-3p
- hsa-miR-6880-5p
- hsa-miR-6890-3p
- hsa-miR-7161-5p
- hsa-miR-744-5p
- hsa-miR-759
- hsa-miR-761
- hsa-miR-7847-3p
- hsa-miR-7854-3p
- hsa-miR-7977
- hsa-miR-8077
- hsa-miR-8085
- hsa-miR-8087
- hsa-miR-8089
- hsa-miR-877-3p
- hsa-miR-98-5p
- hsa-miR-99b-3p

microRNA set: chordate embryonic development (GO:0043009)
